microRNA: cfa-miR-10b
Species: Canis lupus familiaris
Database: miRDB v6.0
Method: targets predicted by MirTarget, scored from 50 to 100; a score above 80 is most likely real

Predicted targets, score 80 to 90 (18):
CDKL1, CEP44, CHL1, DENND6A, DRC9, ELOC, FAM168A, GPAT3, IRAK1BP1, NFYA, NOL4, PAK6, RER1, SPAST, TMEM115, TSC22D2, ZBED2, ZFAT

Predicted targets, score 90 to 100 (4):
CALN1, PADI3, NEDD4L, STK38L

Transcript models since retired from RefSeq, score 80 or more (34):
- XM_014108939
- XM_014109014
- XM_014109029
- XM_014110188
- XM_005635639
- XM_534555
- XM_003640029
- XM_005628322
- XM_005638236
- XM_005633529
- XM_005615370
- XM_005633525
- XM_005622916
- XM_014121672
- XM_014118689
- XM_014118691
- XM_014122621
- XM_014121675
- XM_014108971
- XM_014121673
- XM_005627985
- XM_005627982
- XM_014118690
- XM_014121674
- XM_005627304
- XM_005615368
- XM_014116300
- XM_005627981
- XM_014118692
- XM_846077
- XM_005633528
- XM_005615369
- XM_005633526
- XM_005635640
